# immunodeficiency 121

Organism: Mus musculus
Source: Alliance of Genome Resources disease annotations
Evidence codes: IEA electronic annotation

A severe combined immunodeficiency that is characterized by T-, B-, NK+/- severe combined immunodeficiency associated with failure to thrive, erythrodermia, diarrhea, and alopecia and that has material basis in heterozygous mutation in the PSMB10 gene on chromosome 16q22.

Associated genes (1):
- Psmb10 (proteasome (prosome, macropain) subunit, beta type 10): implicated via orthology, IEA based on PSMB10 (Hsa)

Identifier: DOID:0061087
Synonyms: IMD121; immunodeficiency 121 with autoinflammation
Parent terms: is a autosomal dominant disease; is a severe combined immunodeficiency
